Set: lymphoma, non-hodgkin
Species: Homo sapiens
Database: Harmonizome dataset GAD Gene-Disease Associations
Set type: disease
Association: gene-disease associations curated from genetic association studies
Measurement: genetic association by data aggregation from genome-wide association and other genetic association studies

Genes (236):
ACBD3, ADAM17, ADH5, ADRB2, ADRB3, AHR, AKR1A1, AKR1C1, AKR1C3, APOA2, APOA4, APOB, APOE, AR, ATG9B, BAD, BAK1, BAX, BCL2, BCL2L1, BCL6, BIK, BLM, C1QB, C1QC,
C1QTNF7, C1RL, C1S, C2, C3, C3AR1, C4A, C4BPA, C4BPB, C5, C5AR1, C6, C7, C8B, C9, CASP1, CASP10, CASP14, CASP2, CASP3, CASP4, CASP5, CASP6, CASP7, CASP8,
CASP8AP2, CASP9, CBS, CCL2, CCL5, CCL8, CCR3, CD28, CD40, CD46, CD55, CD59, CD93, CDK4, CDKN2A, CDKN2B, CETP, CFB, CFD, CFH, CFHR1, CFHR5, CHUK, CLU, COMT,
CR1, CR2, CTLA4, CX3CR1, CXCL8, CXCR4, CYBA, CYP11B1, CYP11B2, CYP17A1, CYP19A1, CYP1A1, CYP1A2, CYP1B1, CYP21A2, CYP2C9, CYP2E1, DHFR, DRD2, DRD3, DRD5, EPHX1, EPHX2, ERCC2, ESR1,
ESR2, FCER2, FCGR2A, FCGR3A, FDFT1, FLT1, GH1, GHR, GHRL, GPX1, GPX4, GSTM1, GSTM3, GSTP1, GSTT1, HLA-A, HLA-B, HLA-C, HLA-DQB1, HLA-DRB1, HMGCS1, HMGCS2, HP, HSD17B1, HSD17B2,
HSD3B1, HSD3B2, ICAM1, ICOS, IFNG, IGF1, IGF1R, IGF2, IGF2R, IGFBP1, IGFBP3, IKBKB, IL10, IL16, IL4, IL4R, ITGB2, LEP, LIPC, LPL, LTA, MASP2, MBL2, MC1R, MITF,
MMP1, MMP2, MMP3, MMP9, MPO, MRE11, MSH2, MTHFR, MTR, NAT1, NAT2, NBN, NCF2, NCF4, NCOA3, NFKB1, NFKBIA, NFKBIB, NOD2, NOS1, NOS2, NOS3, NPC1, NPC2, NPY,
NQO1, NR1H2, NR1H3, NR3C1, OCA2, OGG1, PARD3, PARG, PARP1, PDSS1, PGR, POMC, PRL, PRLR, PTGS1, PTGS2, PTPN1, RAC1, RAC2, RAD50, REL, RIPK1, SERPINA6, SERPING1, SHBG,
SHMT2, SIRT1, SLC23A1, SLC23A2, SLC6A3, SOCS3, SOD1, SOD2, SOD3, SRD5A1, STAR, STARD3NL, STAT3, STAT6, TIMP1, TIMP3, TLR1, TLR10, TLR2, TLR4, TLR6, TNF, TNFRSF1A, TNFRSF1B, TNFSF8,
TRADD, TRAF2, TRAF5, TSPO2, TYMS, TYR, VCAM1, VDR, VEGFA, XRCC1, XRCC3
